metanephric mesenchyme morphogenesis
Macaca mulatta, Gene Ontology annotations

The process in which the anatomical structures of a metanephric mesenchymal tissue are generated and organized. Metanephric mesenchyme is the tissue made up of loosely connected mesenchymal cells in the metanephros.

Identifier: GO:0072133
Parent terms: is a kidney mesenchyme morphogenesis; part of metanephric mesenchyme development
Child terms with annotated genes: metanephric cap morphogenesis (1)
Aspect: biological process
Evidence codes: IEA electronic annotation

Genes annotated directly (2):
- BMP7 (bone morphogenetic protein 7): involved in, IEA
- OSR1 (odd-skipped related transcription factor 1): involved in, IEA
